Organism: Saccharomyces cerevisiae
Source: YeastCyc, ConsensusPathDB

Genes (3):
- ATH1 (alpha,alpha-trehalase ATH1)
- NTH1 (alpha,alpha-trehalase NTH1)
- NTH2 (alpha,alpha-trehalase NTH2)

Pathway: trehalose degradation VI (periplasmic)
